PMC2720036__F5
Homo sapiens, Harmonizome dataset PFOCR Pathway Figure Associations 2024

Selective Raf Inhibition in Cancer Therapy. (Pathway Figure Optical Character Recognition, )

Study: PMC2720036
Link: https://pfocr.wikipathways.org/figures/PMC2720036__F5.html
Set type: pathway
Association: protein-pathway associations extracted from figures in published literature
Measurement: association by literature curation

Genes (91):
- AKT1 (AKT serine/threonine kinase 1)
- ARAF (A-Raf proto-oncogene, serine/threonine kinase)
- ARRB2 (arrestin beta 2)
- BAD (BCL2 associated agonist of cell death)
- BAG1 (BAG cochaperone 1)
- BCL2 (BCL2 apoptosis regulator)
- BRAF (B-Raf proto-oncogene, serine/threonine kinase)
- CCT3 (chaperonin containing TCP1 subunit 3)
- CDC37 (cell division cycle 37, HSP90 cochaperone)
- CFLAR (CASP8 and FADD like apoptosis regulator)
- COPS3 (COP9 signalosome subunit 3)
- CPS1 (carbamoyl-phosphate synthase 1)
- CRK (CRK proto-oncogene, adaptor protein)
- CSF1 (colony stimulating factor 1)
- CSNK2B (casein kinase 2 beta)
- DMPK (DM1 protein kinase)
- EGFR (epidermal growth factor receptor)
- FRS2 (fibroblast growth factor receptor substrate 2)
- GNB1 (G protein subunit beta 1)
- GNB2 (G protein subunit beta 2)
- GNG2 (G protein subunit gamma 2)
- GNG4 (G protein subunit gamma 4)
- GRB2 (growth factor receptor bound protein 2)
- GRIN1 (glutamate ionotropic receptor NMDA type subunit 1)
- HRAS (HRas proto-oncogene, GTPase)
- IL2RB (interleukin 2 receptor subunit beta)
- INSR (insulin receptor)
- JAK1 (Janus kinase 1)
- JAK2 (Janus kinase 2)
- KLHL12 (kelch like family member 12)
- KRAS (KRas proto-oncogene, GTPase)
- KRT18 (keratin 18)
- KRT19 (keratin 19)
- KRT8 (keratin 8)
- KSR2 (kinase suppressor of ras 2)
- LCK (LCK proto-oncogene, Src family tyrosine kinase)
- LTK (leukocyte receptor tyrosine kinase)
- MAPK1 (mitogen-activated protein kinase 1)
- MAPK3 (mitogen-activated protein kinase 3)
- MAPK7 (mitogen-activated protein kinase 7)
- MAPK8IP3 (mitogen-activated protein kinase 8 interacting protein 3)
- MRAS (muscle RAS oncogene homolog)
- MYC (MYC proto-oncogene, bHLH transcription factor)
- NR3C1 (nuclear receptor subfamily 3 group C member 1)
- NRAS (NRAS proto-oncogene, GTPase)
- NUDT14 (nudix hydrolase 14)
- OIP5 (Opa interacting protein 5)
- PAK1 (p21 (RAC1) activated kinase 1)
- PAK2 (p21 (RAC1) activated kinase 2)
- PAK3 (p21 (RAC1) activated kinase 3)
- PBK (PDZ binding kinase)
- PDGFRB (platelet derived growth factor receptor beta)
- PEBP1 (phosphatidylethanolamine binding protein 1)
- PEX5L (peroxisomal biogenesis factor 5 like)
- PIK3R1 (phosphoinositide-3-kinase regulatory subunit 1)
- PIN1 (peptidylprolyl cis/trans isomerase, NIMA-interacting 1)
- PLCG1 (phospholipase C gamma 1)
- PPP1CA (protein phosphatase 1 catalytic subunit alpha)
- PPP1CB (protein phosphatase 1 catalytic subunit beta)
- PPP2CB (protein phosphatase 2 catalytic subunit beta)
- PRKCA (protein kinase C alpha)
- PRKCD (protein kinase C delta)
- PRKCE (protein kinase C epsilon)
- PRKCZ (protein kinase C zeta)
- PRKG1 (protein kinase cGMP-dependent 1)
- PRPF6 (pre-mRNA processing factor 6)
- RABGGTB (Rab geranylgeranyltransferase subunit beta)
- RAF1 (Raf-1 proto-oncogene, serine/threonine kinase)
- RAP1A (RAP1A, member of RAS oncogene family)
- RAP2A (RAP2A, member of RAS oncogene family)
- RASA1 (RAS p21 protein activator 1)
- RB1 (RB transcriptional corepressor 1)
- RBL2 (RB transcriptional corepressor like 2)
- RFXANK (regulatory factor X associated ankyrin containing protein)
- RIN1 (Ras and Rab interactor 1)
- RRAS (RAS related)
- RRAS2 (RAS related 2)
- RSU1 (Ras suppressor protein 1)
- SHOC2 (SHOC2 leucine rich repeat scaffold protein)
- SPRY2 (sprouty RTK signaling antagonist 2)
- SPRY4 (sprouty RTK signaling antagonist 4)
- SRC (SRC proto-oncogene, non-receptor tyrosine kinase)
- TBXA2R (thromboxane A2 receptor)
- TIMM44 (translocase of inner mitochondrial membrane 44)
- TP53 (tumor protein p53)
- VAV1 (vav guanine nucleotide exchange factor 1)
- YWHAE (tyrosine 3-monooxygenase/tryptophan 5-monooxygenase activation protein epsilon)
- YWHAG (tyrosine 3-monooxygenase/tryptophan 5-monooxygenase activation protein gamma)
- YWHAH (tyrosine 3-monooxygenase/tryptophan 5-monooxygenase activation protein eta)
- YWHAQ (tyrosine 3-monooxygenase/tryptophan 5-monooxygenase activation protein theta)
- YWHAZ (tyrosine 3-monooxygenase/tryptophan 5-monooxygenase activation protein zeta)
